Organism: Homo sapiens
Source: Enrichr library DisGeNET
Set type: genes associated with a disease
Resource: https://www.disgenet.org

Genes (27):
HNF1A MLIP MLXIPL MICAL3 SOX9-AS1 SLC2A2 OASL CD276 RORA-AS1 CEPT1 DLG5 C12orf43 HECTD4 ALDH2 MYO1B FUT2 ZNF827 EFHD1 EXOC3L4 PKN2-AS1 ITGA1 GCKR OAS1 RORA ATP8B1
GGT1 GPLD1

Set: Serum gamma-glutamyl transferase measurement
